left ventricular noncompaction
Homo sapiens, Alliance of Genome Resources disease annotations

An intrinsic cardiomyopathy characterized by distinctive (spongy) morphological appearance of the LV myocardium.

Identifier: DOID:0060480
Synonyms: left ventricular hypertrabeculation; LVNC; ncCM; non-compaction cardiomyopathy
Parent terms: is a intrinsic cardiomyopathy; is a Isolated Noncompaction of the Ventricular Myocardium
Child terms with annotated genes: dilated cardiomyopathy 1S (10); Dilated Cardiomyopathy with Left Ventricular Noncompaction (2)
Evidence codes: IAGP association of genotype and phenotype; IEA electronic annotation

Associated genes (7):
- YWHAE (tyrosine 3-monooxygenase/tryptophan 5-monooxygenase activation protein epsilon): implicated via orthology, IEA based on Ywhae (Mmu)
- MT-ATP6 (mitochondrially encoded ATP synthase 6): implicated via orthology, IEA based on ATP6 (Sce)
- CHD4 (chromodomain helicase DNA binding protein 4): implicated via orthology, IEA based on Chd4 (Mmu)
- SLC39A8 (solute carrier family 39 member 8): implicated via orthology, IEA based on Slc39a8 (Mmu)
- MIB1 (MIB E3 ubiquitin protein ligase 1): implicated, IAGP
- DTNA (dystrobrevin alpha): implicated, IAGP
- PRDM16 (PR/SET domain 16): implicated via orthology, IEA based on Prdm16 (Mmu)

Further genes annotated to more specific terms (11):
MYH3, MYH2, MYH4, MYH7, MYH7B, MYH6, MYBPC3, MYH1, MYH8, MYH15, MYH13
